protein catabolic process (GO:0030163)
Caenorhabditis elegans, WormEnrichr library GO Biological Process AutoRIF

Set type: genes linked to the term through PubMed papers that mention both

Genes (84):
- akt-1 (Serine/threonine-protein kinase akt-1)
- alfa-1 (ALS/FTD Associated gene homolog)
- ash-2 (B30.2/SPRY domain-containing protein;Set1/Ash2 histone methyltransferase complex subunit ash-2)
- atfs-1 (Stress activated transcription factor atfs-1)
- avr-14 (Ig-like domain-containing protein;Neurotransmitter-gated ion-channel ligand-binding domain-containing protein)
- avr-15 (Ig-like domain-containing protein;Neurotransmitter-gated ion-channel transmembrane domain-containing protein)
- bus-8
- C53H9.2 (Large subunit GTPase 1 homolog)
- cat-4 (GTP cyclohydrolase 1)
- cep-1 (Transcription factor cep-1)
- clk-1 (NADPH-dependent 3-demethoxyubiquinone 3-hydroxylase, mitochondrial)
- ctl-2 (Peroxisomal catalase 1)
- ctl-3 (Catalase)
- cyp-35A2 (CYtochrome P450 family)
- daf-14 (Smad-related protein daf-14)
- daf-16 (Forkhead box protein O)
- daf-28 (uncharacterized protein)
- daf-3 (Smad protein daf-3)
- daf-5 (Ski protein homolog)
- daf-8 (Smad protein daf-8)
- dlk-1 (Mitogen-activated protein kinase kinase kinase dlk-1)
- dyn-1 (Dynamin)
- egl-21 (Carboxypeptidase E)
- egl-3 (Neuroendocrine convertase 2)
- flp-18 (SVPGVLRF-amide 3)
- flp-21 (GLGPRPLRF-amide)
- glc-1 (Glutamate-gated chloride channel alpha)
- gspd-1 (Glucose-6-phosphate 1-dehydrogenase)
- hif-1 (Hypoxia-inducible factor 1;PAS domain-containing protein)
- hrde-1 (Argonaute protein hrde-1)
- hus-1 (Checkpoint protein)
- idh-1 (Isocitrate dehydrogenase)
- ifa-1 (Intermediate filament protein A;Intermediate filament protein ifa-1)
- ifa-3 (Intermediate filament protein ifa-3)
- ifa-4 (Intermediate filament protein ifa-4)
- ifb-1 (Intermediate filament protein ifb-1)
- ifb-2 (Intermediate filament protein ifb-2)
- ifc-1 (Intermediate filament protein ifc-1)
- ifc-2 (IF rod domain-containing protein;Intermediate Filament, C;Intermediate filament protein ifc-2)
- ifd-1 (Intermediate filament protein ifd-1)
- ifd-2 (Intermediate filament protein ifd-2)
- ifp-1 (Intermediate filament protein ifp-1)
- ins-1 (Insulin-like peptide INSL5)
- ins-17 (Insulin-like peptide 17)
- ins-18 (INSulin related)
- ins-4 (putative insulin-like peptide beta-type 1)
- ins-6 (putative insulin-like peptide beta-type 5)
- ins-7 (Insulin-like peptide 7;putative insulin-like peptide beta-type 4)
- isp-1 (Cytochrome b-c1 complex subunit Rieske, mitochondrial)
- ist-1 (IRS-type PTB domain-containing protein)
- lev-8 (AcetylCholine Receptor)
- mec-4 (Degenerin mec-4)
- mig-5 (Segment polarity protein dishevelled homolog mig-5)
- mod-5 (Transporter)
- mtl-1 (Metallothionein-1)
- mua-6 (Intermediate filament protein ifa-2)
- nas-37 (Zinc metalloproteinase nas-37)
- nfyb-1 (Nuclear transcription factor Y subunit nfyb-1)
- nhr-1 (Nuclear hormone receptor family member nhr-1;Nuclear receptor domain-containing protein)
- nhr-25 (Nuclear hormone receptor family member nhr-25)
- nlp-3 (Neuropeptide-Like Protein)
- npr-1 (Neuropeptide receptor npr-1)
- nuo-6 (NADH dehydrogenase)
- prkl-1 (LIM zinc-binding domain-containing protein)
- rml-5 (NAD(P)-bd_dom domain-containing protein;NAD(P)-binding domain-containing protein)
- rpl-11.1 (Large ribosomal subunit protein uL5A)
- ser-1 (G-protein coupled receptors family 1 profile domain-containing protein)
- set-1 (Histone-lysine N-methyltransferase set-1;SET domain-containing protein)
- set-16 (PHD-type domain-containing protein)
- set-2 (Histone-lysine N-methyltransferase set-2)
- skn-1 (BZIP domain-containing protein;Protein skinhead-1)
- sod-1 (Superoxide dismutase)
- ssu-1 (Sulfotransferase ssu-1)
- tph-1 (Biopterin-dependent aromatic amino acid hydroxylase family profile domain-containing protein)
- unc-29 (Acetylcholine receptor subunit beta-type unc-29)
- unc-3 (Transcription factor unc-3)
- unc-38 (Acetylcholine receptor subunit alpha-type unc-38)
- unc-49 (Gamma-aminobutyric acid receptor subunit beta;Neur_chan_memb domain-containing protein;Neurotransmitter-gated ion-channel ligand-binding domain-containing protein;Neurotransmitter-gated ion-channel transmembrane domain-containing protein;uncharacterized protein)
- unc-63 (Acetylcholine receptor subunit alpha-type unc-63)
- vang-1 (Vang-like protein)
- vep-1 (Myb-like domain-containing protein)
- W09C3.4 (putative DNA-directed RNA polymerase III subunit RPC6)
- Y47G6A.18 (Golgi phosphoprotein 3 homolog sauron)
- Y47G6A.19 (Zinc carboxypeptidase A 1)
